# presynaptic region physiology variant

Organism: Caenorhabditis elegans
Source: WormBase phenotype annotations

Animals exhibit variations in any physical or chemical process in the region of the vesicle-filled varicosities of the synapse compared to control.

Genes whose perturbation gives this phenotype (2):
- try-15 (Peptidase S1 domain-containing protein): (RNAi) WBPaper00024523
- dhc-1 (Dynein heavy chain, cytoplasmic): (RNAi) WBPaper00024523

Further genes annotated to more specific terms (29):
- abi-1 (SH3 domain-containing protein)
- casy-1 (Calsyntenin C-terminal domain-containing protein;Secreted calsyntenin-1)
- cdh-4 (Cadherin-4)
- ced-10 (Ras-related protein ced-10)
- ced-5 (Dedicator of cytokinesis protein 1)
- cla-1 (Protein clarinet)
- dyci-1 (WD_REPEATS_REGION domain-containing protein)
- mig-10 (Abnormal cell migration protein 10)
- plr-1 (putative E3 ubiquitin-protein ligase plr-1)
- pxf-1 (Rap guanine nucleotide exchange factor;Rap guanine nucleotide exchange factor 2)
- rab-3 (Ras-related protein Rab-3)
- slo-2 (RCK N-terminal domain-containing protein)
- snb-1 (Synaptobrevin-1)
- snn-1 (ATP-grasp domain-containing protein)
- snt-1 (C2 domain-containing protein;Synaptotagmin-1)
- syd-2 (Liprin-alpha)
- syd-9 (Zinc finger protein syd-9)
- syg-2 (Nephrin;Synaptogenesis protein syg-2)
- T10A3.2 (ncRNA)
- T10A3.5 (ncRNA)
- tba-1 (Tubulin alpha chain)
- unc-10 (Rab-3-interacting molecule unc-10)
- unc-104 (Kinesin-like protein unc-104)
- unc-13 (Phorbol ester/diacylglycerol-binding protein unc-13;Protein kinase C)
- unc-26 (Synaptojanin)
- unc-40 (Netrin receptor unc-40)
- unc-5 (Netrin receptor unc-5)
- unc-57 (Endophilin-A homolog)
- uncp-18 (Syntaxin-binding protein 1)

Identifier: WBPhenotype:0000846
Parent terms: is a synaptic transmission variant
Child terms with annotated genes: presynaptic vesicle cluster variant (22); synaptic vesicle homeostasis variant (8)
